DU145
Homo sapiens, Harmonizome dataset CCLE Cell Line Gene Expression Profiles

A immortal human prostate gland-derived cell line cell that has the characteristics: Human cell line derived from brain metastasis of prostate carcinoma. TKG0604(Deposited from Tohoku Univ.). (Cell Line Ontology, CLO_0051536)

Set type: cell line
Association: gene-cell line associations by differential expression of gene across cell lines
Measurement: gene expression by microarray

High expression (156):
SLC25A21, HAUS2, MGAT2, TMX1, MAP4K5, POLE2, LRRC20, QNG1, PHF19, LRR1, TPGS2, TRNP1, JKAMP, SLC17A8, PALS1, GKN2, SCFD1, STRN3, RPRD1A, MFF, ZNF391, CINP, DMAC2L, SARNP, NEDD4,
AP2B1, SNX6, SFTA1P, LOC100506071, ERBIN, VCPKMT, ARHGAP5, AP4S1, PRORP, NLRP12, NEMF, HECTD1, TMOD3, DNAJC28, CIMIP2B, TMEM245, EFHD2, TENT4B, LY6K, MYBL1, ADK, FAM24B, PEX26, TKTL1, SLC39A1,
TXNRD2, L2HGDH, FAM241B, TMEM14B, URB1-DT, AKR1E2, SHOC1, ARF6, CFL2, EEF1AKMT2, PIP5K1A, IFNA8, MYL12B, G2E3, PSMA6, COMMD4, ARHGEF26, AGFG1, KIF23, MAPKAP1, BCL2L13, DDX43, ZNF883, VCP, PFN1,
NUDT2, NLN, LINC02877, PLAAT1, FAM177A1, ZFR, UNG, PPP2R2C, SACK1A, TEDC1, BAZ1A, DTD2, TXNDC17, EIF2S1, KCNQ3, ATP10A, SPAG5, ABCE1, ANKRD13A, LIAT1, SH2D5, CIB1, USP25, BRDT, RBP7,
NUBPL, NUDCD2, SGTB, PNLIPRP2, ANP32E, PROSER2, CARNMT1, C18ORF21, ZNF560, WDR20, FCF1, SAV1, TRUB1, CUTC, STOML2, ANXA2P3, WDR18, LARS1, ZFYVE28, TARS3, OOEP, C11orf40, FRMD6-AS1, ERI1, RNF115,
ZSCAN30, SUMO3, UAP1, SS18, BROX, PFN4, NUP210L, DEPDC4, RAC3, BNC1, TEX36, PHF7, ALDH1B1, PNMA2, TOMM5, AFG2B, NDC80, KLHDC2, IL31RA, HEATR5A, ENSA, PARP6, ZNF483, NGRN, NCEH1,
FANCG, GUF1, PYGL, DUS4L, AVPI1, CPSF2

Low expression (301):
CHAMP1 RAI1 PRR12 KEAP1 VPS39 PHF3 CLCN6 CRB1 LOC100507443 PADI3 DELEC1 NCOR2 GPR12 LOC284933 LINC02961 INPPL1 FGF4 MTMR3 SLC28A1 CSNK1A1P1 PIANP SLAMF9 GRID1 CYP4F22 CEP104
TEKT1 KPTN MARCHF10 TRBV25-1 FITM1 PHF8 TP73 CADM3 OR12D2 MIB2 ESR2 KRTAP2-4 CHST1 SCRG1 C14orf180 STAB2 CA7 ADAMTS12 BLK CAMK1G MAVS FBXW7 LINC02860 SSX3 KRTAP4-6
MSL3 CYP2B7P LCK ERN2 LOC728175 PEX16 PDPK1 ZNF865 WFIKKN2 TRIM40 MYO15A PARS2 DNAJC5B ANO2 MRPL23 CD53 POLR2J4 GID4 GPA33 REG1A ZNF750 TSHZ1 GRIA1 FLCN SYCN
SLC45A2 KLK2 SPHK2 TBX18 MMP2 ERCC6 MYL11 FOXJ3 TRAPPC6A GABRP SLC16A8 APOBEC1 LOC90834 GNRH2 DIRC1 FAM90A1 BPIFB2 SZT2 MPC1 SPEN PRRC2C DNASE1L3 CD84 LAT TRAPPC9
DRG2 DVL3 DIRC3 PAPPA2 ITLN1 CRY2 EGFLAM IL36A HECW1-IT1 GJA8 NUDT16L1 LDLRAD4 PRR9 HBBP1 ANO8 FDCSP KANSL3 UPF3A HS3ST6 SLC5A5 NTNG2 PER2 CREBRF CSMD1 FSCB
LOC100507277 PNMA3 TMEM127 TMEM192 STK35 TMPRSS6 SLAMF8 NCOR1 SPMIP9 SIN3B IKZF3 C1QTNF9 MYO9B ATPAF2 GK TBX19 TMEM184C KRT74 PRAMEF11 SSBP3 GPR88 PACRG PIK3C2G CTSE LPAR5
KRT84 ZBTB40 LOC100128374 DIP2B ZFTA VPS13D MAU2 FAM43B PPIB GLYATL2 MYPOP SLC12A5 VENTX MMP20 CAPN9 DMWD CBFA2T2 LOC100129620 TMEM174 RNF103 EPN1 TSPAN31 OR10H1 VWA3A WSCD2
GRIK2 LOC100506606 LOC145783 TMPRSS11E LOC100128361 GOLGA3 HCCAT5 OGT KCNA7 SYNGAP1 OSM DGCR5 ZNF490 CCDC78 SLC6A7 CCL2 NATD1 NSG2 GML PER1 DEFB125 ISM1 LOC729296 MMP21 LOC284379
CFAP410 ZNF626 DPPA5 CD200 EFCAB7 LOC100507461 COL18A1-AS1 PON1 S100A1 ZG16 AGFG2 PPP1R14D HIPK1 SPATA32 AMDHD2 BICRA BLOC1S3 RPL28 FOXK1 SPRN AMBRA1 SLC35F1 FOXD2 UBOX5 CD247
LINC00304 HGD GMEB2 SH3GL1P2 ANGPTL6 TRAPPC11 CMKLR1 ZBTB12 FOXN4 LOC400548 SLC22A8 ZNF445 SLC18A3 SSTR2 CPLX2 FGF19 LVRN TREML2 SLC7A4 MMP16 S1PR1 TRIM66 SPIB PUM1 P2RY14
KMT2C A2M PTGER3 ZMYND15 KRTAP13-1 GCNA GPR45 ZXDC CFAP206 LACRT EGOT DCAF5 OPRK1 ACTL10 RAD54L2 CTAGE11P UBQLN3 RAD9A KATNIP REG4 GFRA1 PRRC2B ENDOU SERPINA3 FAM193B
SH3TC2 GP5 PRMT8 CD300LB UCN2 INSRR SMG6 IRF2BP1 CALY MECP2 OR2L2 CPNE6 EPHB1 CFP PRB1 MLXIP TNFAIP6 LINC01618 C14orf93 DHRS2 SAG BPIFA1 ARPP21 DBP CABS1
GYS2
